GO term: eukaryotic translation initiation factor 3 complex, eIF3e
Species: Nakaseomyces glabratus CBS 138
Database: Gene Ontology annotations
Description: An eukaryotic translation initiation factor 3 complex that contains the PCI-domain protein eIF3e.
Identifier: GO:0071540
Synonyms: eIF3e-containing eukaryotic translation initiation factor 3 complex
Parent terms: is a eukaryotic translation initiation factor 3 complex
Aspect: cellular component
Evidence codes: IEA electronic annotation

Genes annotated directly: part of, IEA (5):
CAGL0H04675g CAGL0M01804g CAGL0M13893g PRT1 TIF34
